GO term: behavioral response to ethanol
Species: Gallus gallus
Database: Gene Ontology annotations
Description: Any process that results in a change in the behavior of an organism as a result of an ethanol stimulus.
Identifier: GO:0048149
Synonyms: behavioural response to ethanol
Parent terms: is a adult behavior; part of response to ethanol
Aspect: biological process
Evidence codes: IBA biological aspect of ancestor; IEA electronic annotation

Genes annotated directly (2):
- CRHBP (corticotropin releasing hormone binding protein): involved in, IEA
- DBH (dopamine beta-hydroxylase): involved in, IBA
